abnormality of carbohydrate metabolism/homeostasis
Homo sapiens, Harmonizome dataset GWASdb SNP-Phenotype Associations

An abnormality of the metabolism/homeostasis of a carbohydrate. (Human Phenotype Ontology, HP_0011013)

Link: http://jjwanglab.org/gwasdb/gwasdb2/gwasdb2/go_trait/HP:0011013
Set type: phenotype
Association: gene-phenotype associations by manual GWAS curation
Measurement: genetic association by data aggregation from genome-wide association and other genetic association studies

Genes (1637):
PON1, HLA-DRA, G6PC2, HLA-DQB1, TSBP1, INS, MTNR1B, CDH13, TOMM40, C6orf47, HLA-DQA1, HECTD4, NOTCH4, PRRC2A, ARAP1, BAG6, HSPA1L, PPT2, TCF7L2, TNXB, HLA-DQB2, VWA7, MADD, RNF5, TAP2,
HLA-DOB, MICB, HSPA1B, CFB, WHR1, C2, MSH5, SLC44A4, APOM, BTNL2, DDX39B, GCKR, HPR, GGT1, MYRF, CDKAL1, ADCY5, ADIPOQ, SLC30A8, KCNQ1, LPA, GLIS3, PCSK1, HNF1A, NECTIN2,
IL2RA, SH2B3, APOE, ABO, FADS1, RPS26, CMIP, FTO, FUT6, ERBB3, PEPD, IGF2BP2, LY6G6C, GPANK1, SERPINE1, COBLL1, ALK, GCK, IGF2, ASTN2, HKDC1, FUT8, ACKR1, PTPRD, LMO7,
FSTL4, SKIC2, MAEA, LOC646736, PRKN, BACE2, WWOX, CNTNAP2, KIAA0825, GRIK2, PTPN2, MINDY2, RORA, MARCHF1, CLEC16A, GPC6, NAA25, SPAG16, TENM4, ARHGAP22, RGS7, CTLA4, PLG, TRPM3, SGF29,
ADAM10, DOCK4, EHMT2, HLA-DQA2, C6orf15, BRD2, CUX2, DNAJC27, TCF19, HCP5, TIMP2, LARGE1, BACH2, MICA, AGPAT1, TENM2, ZFAND3, DAB1, CSMD1, PTPRM, GPSM3, MGAT5, GABRA4, RBFOX1, CTSH,
CDKN2B-AS1, LOC100294145, ENOX1, HLA-C, ST6GAL1, HLA-B, UNC5C, SORCS2, BLTP3A, ZNF827, CRY2, IGF1, SRPK2, BMAL1, RASGRP1, CACNA1C, MACROD2, PPARG, TNRC6B, PFKP, SYN3, IFIH1, HS6ST3, ASIC2, KIF26B,
FLOT1, MAGI1, CNTN4, PDLIM5, MBOAT1, PPM1H, PDZD2, RYR2, NUCKS1, ZKSCAN8P1, ZNF483, TAFA2, FAM107A, JAZF1, PSORS1C1, THADA, C12orf43, PDE10A, ST6GALNAC3, SULF1, CELSR2, CAPZB, ANK1, NAV2, OPCML,
GRK5, HCG18, GNL3, PTPRT, LIMK2, NRG1, ABHD16A, NCALD, PBRM1, SEZ6L, MYH9, WLS, SGSM2, FYB2, LOC100287329, POU5F1, ITPR1, RYR3, CTNND2, ABCA4, MUC21, ATF6, WFS1, TMEFF2, KALRN,
BLTP1, EXOC3L4, SMYD3, GSDMB, C12orf60, RPS6KA2, RBM47, LRRC4C, SLC16A13, SLC2A2, CTNNA3, SVIL, ADAMTS9-AS2, NIBAN1, PRKG1, MYO5B, RFK, KCNJ6, NPAS3, RNF39, NT5DC1, OASL, LTBP1, AFF3, USH2A,
ISM1, EFR3B, ABCC4, VEPH1, MUCL3, PDGFC, GCNT1, ATP10A, OSBPL3, GPC5, JAKMIP1, CUBN, BNC2, BCL2, SYT1, GIPR, DNER, ABCF1, LOC728755, PLXDC2, HHLA2, NEDD4L, KIF16B, ZNF664, ZNF664-FAM101A, KCNK16,
PCNX2, BCO2, YAP1, VPS13C, AGBL1, SKAP2, LINC00578, PALLD, MAGI3, FMN1, PSORS1C3, ARHGEF7, RETN, ANKRD28, SLC9A9, CCDC88C, EXD3, FCRL3, SIRPG, HNF1B, CLSTN2, INPP4B, LPAL2, GABRB3, COL1A2,
ITGA8, ERBB4, AP3S2, CD69, TAP1, CDH23, HPSE2, ARL15, RNF185, GRHL2, PRKD2, SNX29, CDC123, TNNI3K, PDE3A, ERC2, AKAP6, RPTOR, EIPR1, CNTN1, PITRM1, POLR1H, CD36, SASH1, MAP3K15,
LY6G5B, KCNJ11, LOC100128714, PRKCQ, ELMO1, SFI1, HMG20A, SGCZ, TRIM31, ADGRD1, LOC157273, LOC339529, PDE4B, CHN2, PSMB8, TYK2, MEG3, FYN, ZBTB16, TGFBR3, SLC24A3, PDE1C, TRIM40, FADS2, MCM8,
BTG1, SETBP1, MAML2, CCDC33, ABCB11, LY6G6E, SDK2, PRC1, GPSM1, NTN1, SORBS1, PCSK5, AGER, NRXN3, SLIT3, NTM, HNF4A, HCG23, ZBTB20, INSR, ATP6V0A2, ADGRL3, SH3BP4, DGKB, CCBE1,
PPP1R18, FHIT, PLXNA4, MAN2A1, IZUMO1, ANKS1B, RIMS2, PARD3B, PRR16, JMJD1C, GPA33, NKAIN3, KDM4C, PSORS1C2, IQSEC1, PCDH9, DNM3, CHST11, CAMTA1, UBE2E2, FOXP1, NRG3, MAGI2, EYA2, SHANK2,
NEBL, LHFPL6, OFCC1, TTC39B, MECOM, RAPGEF1, CADPS, PALM2AKAP2, SV2B, SRGAP1, CD226, TP53INP1, HTR7, TMEM132D, HOMER3, HIVEP2, PEX5L, WWC1, CNTN5, CACNA1D, STAT4, LDLRAD3, ZNF71, SLC25A26, SCAI,
NPHP3-AS1, COL13A1, DSCAM, BCAT1, CFAP61, CLU, ADAM12, BCKDHB, RAB6B, PPP1R37, CDH12, IL7R, THOC5, TMEM135, LPAR3, VARS2, LMO1, SEMA5A, ASB7, SEMA6D, CCNQ, UBASH3A, KNG1, STEAP1B, ZFAT,
MYO5A, PRICKLE2, PBX1, ABI3BP, ZDHHC21, SLC12A9, TNKS2, NR3C2, PRDM2, DNAH7, B4GALT6, SMARCA2, GRIA3, BCAS3, TH, TRIP6, PRLR, LIPC, CSMD3, LUZP2, RFTN1, C11orf65, SRR, RPL3L, MALRD1,
PTPRG, GRAMD1B, NOL4, COL19A1, PCSK2, NPSR1, RPSAP52, AHCYL2, HCG9, SLC8A1, LRRTM4, APP, SLC22A3, ENTREP2, CREB5, PIEZO2, KCNQ3, HIVEP3, ARHGAP42, PHACTR2, DLG2, COL4A2, EPHB2, TBC1D14, CPVL,
SYNPO, IL12RB1, CAPSL, EFCAB8, PLS1, COL4A1, KIF11, CDA, RELCH, ROR1, CNTN6, SLIT2, HLA-DPA1, BMPR1B, MRPS35, PIGN, XIRP2, TMPRSS15, AFAP1, GAB3, FGF21, LAMA1, DLGAP2, LOC100289495, CDH5,
SLC14A1, ST3GAL1, N4BP2, ANO2, PANX1, FBXL17, KSR2, HCG26, VGLL4, PDSS1, IL18, BRIP1, PDE6C, PTPN5, GAP43, FGF12, CERS6, PDE4D, LOC643339, GNA14, LPP, GRM5, WDR86, ITPR2, COLEC12,
TVP23C-CDRT4, FBXO32, UBE2D3, SOX5, PSD3, LRRC32, DPYD, MCTP1, ENPP5, ABCA13, APOLD1, LINC01630, TRMT9B, ZNF536, MYOM3, FBXL7, SLC26A9, CPPED1, VKORC1L1, HDAC4, SRGAP3, B3GAT1, RGS6, DDX31, PHLPP1,
KCNIP4, ACOXL, NCKAP5, NEGR1, ZMAT4, IGSF21, ARHGEF28, AGAP1, COBL, DPF3, DAPK1, HS2ST1, ZNF385B, RAB3GAP1, SGCG, MSMO1, SNTG1, IL10, SLC35F4, ZNF521, ANKS1A, DNAJC25, HYDIN, PACRG, SLC9B1,
GALNT13, ANKRD16, IQCJ, XYLT1, KCNJ15, DSCAML1, TCP11L2, MTUS1, KRT81, PSKH1, LY6G5C, NR5A2, BCAR3, ATP6V0A4, FRY, MCTP2, ZDHHC7, NRXN1, ARPP21, CSRNP3, PTPRN2, DYNC1I1, STT3A, XPNPEP3, CACNA2D1,
ROBO2, MYH16, MTHFD1L, ITGA9, CASP8, RPP30, SH3BGR, COL5A1, NPRL3, OR2L13, ERG, NETO1, PHACTR1, KCNMA1, ARHGAP24, PRICKLE1, SV2C, SDHAF4, TXNRD1, CAMK4, MAML3, DNAH11, CAMK1D, DCC, RBMS3,
CDH11, GRM7, CSGALNACT1, ZNF610, NKAIN2, LRFN2, LINGO2, GYPC, NDST4, COL6A3, MARCHF11, PDCD6IP, APOC4, TRAPPC9, SCN7A, ALMS1, SAMD3, RIMS1, TYSND1, DUSP16, MIR31HG, GRIN2B, TAFA4, NOTCH2, VPS26A,
RBMS1, MAPRE2, LTA, OR51B5, FOCAD, DCP1B, PPIL6, MATN2, LOC100129345, MCUB, LST1, ADCY8, CACNA2D3, SGK1, PDE11A, ZFHX3, DPT, PTPN12, WDR70, MYO3B, CARD9, CLEC2D, DDX54, MSI2, TIMP3,
HHAT, ANK3, KCNK3, POU6F2, ALDH18A1, FLJ45872, NCSTN, PPFIA2, TAFA5, PANK1, DTNA, DNAH6, TLR7, SRRT, GLP2R, WASF1, C2CD2, SNX10, CDC40, IRF4, ZCCHC24, PPFIBP2, DIRC3, RNF212, TBCA,
RAD51B, CRB1, SNORD48, DPEP2, CTBP2, NCOA5, SLC36A4, TAFA1, RALGPS2, NFATC2, SAMSN1, HLA-DPB1, CHD7, C1QTNF6, PRKCB, NID1, SH3BP5, AVEN, STK38, MMS22L, SNED1, AOPEP, KCTD20, NELL1, VWF,
LDB2, PKD1L2, SCARB1, SEMA3A, PPP2R2B, MPP7, PLCL1, LY9, ECM2, FGD4, COL26A1, STK32B, CPEB3, LOC349160, LRP1B, FMNL2, VPS41, FAM163A, MYOM1, SYNDIG1, ATP1A1, ATXN1, ADGRB3, CDH4, ATM,
SLC9B2, CADM2, USP53, MYT1L, BRCA2, CNTNAP4, GDAP1L1, BBOF1, SYN2, SNX7, HK2, AHI1-DT, PRDM6, SUGCT, NPAT, GALNT17, THBS4, SOS1, MGLL, MYO16, CNTLN, PRKAR2B, CCDC102B, BCL3, UCHL3,
MYSM1, PPARGC1B, PEBP4, GCC1, THSD4, KIF6, UVSSA, ARHGAP15, SHB, HLTF, RUNX1, PGM1, ATP11A, JPH2, BICC1, TBC1D4, ITGA1, RASGRF2, SMAP1, TIMMDC1, LOC285692, SBF2, CRACD, DNAH2, JAZF1-AS1,
IL2, C3orf85, NRP2, SAP30L, MYRIP, ITSN1, TLK1, VTI1A, SLC2A9, CADM1, DARS2, ZSWIM3, PDZRN3, BEST3, DLGAP1, RIN2, HPS4, PRIM2, ZFP36L1, TMEM163, CALM2, EIF4A2, PLA2G4C, BST1, SPARC,
MPPED2, SCN2B, SSU72, TNFRSF11A, IDE, AQP4-AS1, FAT3, AHI1, PRKAG2, ELOVL2, MAP3K1, TEX12, NALF1, GALNT18, DHRS11, BORCS8-MEF2B, NR1I3, MS4A6A, MGAT1, SHISA9, NCKAP1L, ROR2, RARRES1, CENPW, LOC100506532,
CACHD1, KIRREL3, SCUBE1, SLC22A23, DLG4, RHOU, RNF10, GAS2, FOXK1, ADGB, ETS1, HRH4, GABRG3, PDE8A, SPATA16, MORC1, PRMT8, RAB3IL1, ZNF512, TOMM7, CORO2A, TSHZ1, NTRK2, ADAD1, PPARD,
PVT1, SNRPN, CARS1, CD2BP2, NUPR1, PUS7, TBC1D10B, USP3, HDAC9, AKR1E2, KLHL42, LOC100506023, OSCP1, DPP4, SLCO3A1, COMMD6, SCARB2, ABCA1, TFIP11, TRPM1, CACNG2, CLPTM1L, CNTN3, NTMT1, ATP11B,
LOC100505718, PTH1R, ZNF804B, CWF19L2, BPI, TVP23B, CCNJL, PTGFRN, CREG2, ZNF615, CASR, TNRC6A, SLC30A4, ENPP3, ACHE, SYK, PTCHD3, C6, CCDC102A, TCERG1L, PIWIL4, SHROOM2, OPRM1, EP400, SPATA31H1,
SPECC1, ADGRV1, FST, POGLUT3, VAV3, MAP7, LINC00486, ASAP1, PTTG1, LAMA2, CLPTM1, LOC100288798, GNLY, NRIP1, LINC02389, CLIP4, ARGFX, CFDP1, LOC388813, SLC13A1, CACNG3, SRP68, ZNRF1, XXYLT1, SRPRB,
DNAH8, VPS13A, HIGD1C, ANKH, SLC44A3, CR2, PDE3B, TMPO, SAMD12, USP12, CETP, NMNAT2, PRR11, ZNF239, RGS17, CD58, STK32C, SLC10A6, RBMS2, CHUK, CR1, ABCC8, PER3, OTULINL, ABHD17C,
SULT1A2, NOX5, DOCK5, STUM, ICA1, NMU, ACP7, SULT4A1, LPIN2, PRR22, MPHOSPH6, RPL6, PREX2, PRR14L, TRAFD1, CCDC92, RSPO3, NUDT8, SUPV3L1, ZFAND6, DSG3, KIAA1671, MSRB3, AKAP11, ZNF608,
VAV2, IFT38, TSPAN5, MAPK14, SYNE3, LRMDA, DDX20, CCDC175, GRB10, GRIK4, TMEM108, KRT74, ALX4, IPPK, ADRA1A, ABCA8, GLRA3, PICALM, HEPACAM, MED27, LOC100507205, DOK6, PRKG2, IL1RAP, NUDT21,
TNFRSF1B, KCNAB1, CCDC6, AMZ1, SAMD5, EXT2, PDE4A, SLIT1, FHOD3, CTSB, QSOX1, BAALC, LMX1B, ARHGAP26, GNB3, USP5, ZNF8, OXR1, MAN1A1, LINC00477, SLC24A4, PHTF2, LRP11, ABCA7, SRBD1,
DSG4, CAMK2D, CGNL1, ST6GAL2, VAX1, CFAP53, MMP26, ATP9B, ZNF451, AQP9, PEAK1, CHODL, PTGES, GABRE, COX7B2, EMSY, NTN4, HORMAD2, TEX41, TPI1, TBC1D31, SPEN-AS1, ALS2, BRD7, ME3,
HLA-DRB1, TBL1X, KIAA1217, SLC16A9, HECTD3, COL4A3, SANBR, MAP3K11, GRIK1, SLC12A3, TMED7-TICAM2, ATRNL1, SPOCK1, TMEM260, MANBA, PTEN, PGPEP1L, GULP1, PDE5A, LOC399715, MPPE1, TBCD, SYT14, LHX6, KIF17,
RNF34, SUCLG2, INKA2, APLF, TRPC1, NFIA, PCNX1, EMBP1, TLE2, CDHR3, ADAMTSL1, PDXDC1, ZNF626, TIAM1, EYS, IFNGR1, MPRIP, PYY, RETREG1, ATP8A1, BEND3, DTHD1, THSD7A, NAALADL2, ACOX1,
SLC38A7, CFAP100, ATXN7, BCL11A, CYP4A11, LAMC2, ELMOD3, TMED3, EPHA4, FER, USP45, AP4B1, ZNF365, SLC35F1, SH3YL1, MUM1, PAX9, LOC100506944, TINAG, CFH, UBE3C, THRB, TTC23L, NXPH1, LRRC23,
SLC14A2, DPP10, PTPN11, LDLR, KNSTRN, NUTF2, CFAP221, LY96, SLC12A8, DIPK1B, LOC643542, DDOST, MAP3K20, LOC646730, C8orf34, SARDH, COL18A1, SH3RF2, PIGL, PODXL, APOB, HAPLN1, SORBS2, PPP2R2C, CAV2,
GPM6A, KLK14, PTPDC1, CTSA, ANKRD50, TSNARE1, FRMD4B, SAA2, PLEKHA2, RNF8, IQGAP2, SLC20A2, SPEN, HERPUD2, ZNF350, ANK2, PRCP, TBX10, IL34, LY86-AS1, FDX1, KCNK17, TTC39A, NOX4, KCNN2,
EPHA3, SRL, DCDC2, CORO1C, P4HA2, GPR20, FLI1, LINC01194, GRM4, MICU3, RNLS, RTL1, GLIPR1, KLHL1, NAV3, LEMD3, SLC6A13, GEMIN4, ZBTB38, ESPL1, AJAP1, TTC41P, GPATCH1, REXO6P, DNAH9,
COX4I1, MAP3K13, CBFA2T3, PUS10, GRID1, DMD, ALPP, KRT71, FGD3, ZCCHC14, PINK1, TSHR, EML6, PLEKHG7, ACER2, TSPAN15, TFDP1, VSIG10, WDR93, CYRIB, BMERB1, ING3, FUT2, CDHR5, TTC38,
ZNF836, ENO4, PDE8B, PRKCA, IQGAP3, RANBP3, C7, WDPCP, NLGN1, HRH1, ODF1, PLOD2, ERO1A, FITM2, ZNRF3, TMC1, MS4A14, LEKR1, NFIC, DRC8, PARP4, CD28, CRYZL1, SLC6A20, KCNN3,
GP6, CEP135, DNAI3, KIN, ADAMTS9, SMS, MITF, TNFRSF21, PRR5, TULP4, IKBKB, MIDN, TUBGCP6, SYNE1, THSD7B, SNTB1, SMAD7, LEPR, ANKRD53, PIK3R5, CCDC60, CDH17, CNGB3, PGBD5, TMEM170A,
D21S2088E, FLVCR1, TFAP2B, SEC16A, GPHN, MEGF10, MIR100HG, OTUD7A, KRR1, AFAP1L1, GALNT10, PLCB4, CRYBA4, CAPN9, C8B, UBE2G1, SLC25A21, TTC13, RNF149, FBXW7, GNAO1, ADA2, EXOC2, KCTD19, PLEKHG4,
BIN1, BASP1-AS1, LNPK, PLA2R1, CACNA2D4, DHRS12, UBASH3B, DYSF, INPP4A, KCNA2, ACACB, MAP3K5, PLB1, MRPL1, GJA5, HTR5A, AHNAK, GSG1L, SLC6A6, GSPT1, PGLYRP4, C4orf50, REV3L, JKAMP, SDK1,
ARMC2, ITPR3, SGSM1, RBM18, RUNX2, WDFY4, LOC100505498, GREM2, BUD13, GJA9-MYCBP, DOCK8, HS3ST2, LOC100506869, SERPINF2, SPATS1, TSLIG3C, MAD1L1, IPCEF1, TMEM120B, CLUL1, LVRN, ZDHHC19, TBC1D15, TMEM63C, MFAP5,
KDM2B, TFRC, CHL1, EFR3A, KANSL1, LRRC36, VWA8, ABTB2, PAX2, SLC12A1, TNIP1, MED11, GALNT2, FXYD1, GABRG1, LOC645513, EGFR, LOC440704, EDIL3, RNF220, CDYL2, TGFBRAP1, AKT3, ITGB8, DENND1A,
SACK1H, JAK1, MYH11, MSH6, TBC1D1, APBB1IP, ZNF202, RNF17, VTCN1, ADGRA3, SIK3, SNHG28, CYP2U1, CENPL, NCOR1, MICOS10, LARP1B, SLC25A37, EPHB1, TSPO, ARPIN-AP3S2, PLIN3, HPF1, LOC284661, TSPAN8,
ZNF335, ZNF622, L3HYPDH, PVR, NOD1, CFAP144, TTC12, SLC4A5, ITGB3, DEF8, MRPS33, CDH20, CFAP54, TMF1, AUTS2, CNBD1, LOC400682, MGAT4C, PBLD, COL23A1, CPAMD8, CELF2, TTC19, ZBTB41, LMCD1,
IL15, SORL1, SNCAIP, RALGAPA2, EFTUD2, MYO18A, SPNS3, PRTG, FABP2, ATP8A2, EFNA5, MEIS1, SPTB, MOB3A, WIPF1, PELI1, NUP214, PLCG2, DEMA1, CA10, WIPI1, ARHGAP8, SAGE1, PDYN, CCR3,
GPATCH2, KDSR, GRIN3A, C5orf63, C9orf72, STAC, L3MBTL4, UBE2N, LAMB1, MIRLET7BHG, GDNF, HMMR, SF3A2, PYHIN1, FSTL5, DTD1, FAM204A, DNAJC15, KLHL29, EPB41L2, PRAMEF12, PTDSS1, BNIP3, MTHFSD, TBC1D5,
GALNTL6, NCOA1, ESF1, MAP3K4, TTLL11, RHBDL2, SLTM, FAM20A, CA5A, HGF, LIN28B, L3MBTL3, ANKRD40CL, CASP4, ERV3-1, SLCO6A1, DCDC2C, SCLY, OSTF1, CABLES1, KDM3A, TMEM181, LHPP, ADAMTS16, PPP1R14A,
MLKL, PEX7, NDUFS1, SYT17, RTF2, PRDM11, FRMPD2, MAST4, IQGAP1, MRPS18A, BMP6, CMKLR2, B4GALNT3, WFDC1, SPIRE1, MLIP, ANP32CP, TRMT10A, TRPC6, GBF1, RFTN2, TSPAN18, ARGLU1-DT, CXCR6, FGD5,
WDR64, C1S, DSG1, C12orf57, LOC100506368, ATRN, TMTC1, TMEM45A, DHRS3, FZD4, LILRB4, RNF217, VRK2, FCHSD2, TRRAP, XPO1, MBP, RRAS2, AGBL4, P2RY2, FRMD7, ESPNP, ZBP1, FA2H, ADAM30,
C1QA, LOC643770, SELE, VSX2, SLC1A1, MROH8, RBFOX3, USP34, LIN52, EPHA5, CCDC146, SLC25A43, LCP2, CERS3, PIK3C2A, PTGR3, CEMIP, STON1-GTF2A1L, SEC16B, PLEKHG3, VAT1L, LPGAT1, STXBP4, GLG1, NPR2,
SLC6A7, LOC100506497, CACNA1I, RAP2A, PIP5K1B, TYR, SLC7A2, NTRK3, HHIP, UNC13C, MS4A4A, CPNE4, TNS3, DNAAF19, ALDH3A1, ARFGEF3, HADHA, MAPKAP1, CEMIP2, RPN2, LIMCH1, ASPH, SMARCAD1, TRIO, NIPA1,
KRT2, OVCH1, LMX1A, SLC16A7, ARHGAP6, UNC5B, RFC2, NPAS2, PCCA, ENTPD5, DPP8
